# nicotinate riboside kinase activity

Organism: Candida albicans SC5314
Source: Gene Ontology annotations
Aspect: molecular function
Evidence codes: IBA biological aspect of ancestor

Catalysis of the reaction: N-ribosylnicotinate + ATP = ADP + 2 H+ + nicotinate mononucleotide.

Genes annotated directly (1):
- CAALFM_CR04230WA (ribosylnicotinamide kinase): enables, IBA

Identifier: GO:0061769
Synonyms: nicotinic acid riboside kinase activity; ribosylnicotinate kinase activity; ribosylnicotinic acid kinase activity
Parent terms: is a kinase activity; is a phosphotransferase activity, alcohol group as acceptor
